# aminophospholipid translocation

Organism: Saccharomyces cerevisiae S288C
Source: Gene Ontology annotations
Aspect: biological process
Evidence codes: IEA electronic annotation

The movement of an aminophospholipid molecule from one leaflet of a membrane bilayer to the opposite leaflet.

Genes annotated directly: involved in, IEA (7):
CDC50, DNF3, NEO1, DNF2, DNF1, DRS2, LEM3

Identifier: GO:0140331
Parent terms: is a aminophospholipid transport; is a phospholipid translocation
